Organism: Homo sapiens
Source: Rat Genome Database disease ontology annotations
Further genes annotated only to more specific terms: 2326
Evidence codes: IAGP association of genotype and phenotype; IDA direct assay; IEP expression pattern; IGI genetic interaction; IMP mutant phenotype; ISO sequence orthology

Genes annotated directly (32):
- ACE (angiotensin I converting enzyme): IEP PMID:183595
- APOE (apolipoprotein E): IAGP PMID:24175756
- ARHGAP44 (Rho GTPase activating protein 44): IEP PMID:28527113
- BRAF (B-Raf proto-oncogene, serine/threonine kinase): IAGP from ClinVar PMID:11313766; IAGP from ClinVar PMID:15035987; IAGP from ClinVar PMID:17704260; 1 more
- CHRNA3 (cholinergic receptor nicotinic alpha 3 subunit): susceptibility, IAGP PMID:24337855
- CRKL (CRK like proto-oncogene, adaptor protein): IEP PMID:16391854
- CTNNA1 (catenin alpha 1): ISO PMID:15195114
- CTNNB1 (catenin beta 1): disease progression, ISO PMID:17639448
- CYP24A1 (cytochrome P450 family 24 subfamily A member 1): susceptibility, IAGP PMID:22797725
- DNMT1 (DNA methyltransferase 1): disease progression, ISO PMID:21163286
- DNMT3A (DNA methyltransferase 3 alpha): disease progression, ISO PMID:21163286
- EGFR (epidermal growth factor receptor): IAGP from ClinVar; IAGP from ClinVar PMID:25741868; IAGP from ClinVar PMID:28492532
- ERCC1 (ERCC excision repair 1, endonuclease non-catalytic subunit): ISO PMID:21530494
- ERCC6 (ERCC excision repair 6, chromatin remodeling factor): IAGP from ClinVar PMID:18414213
- FOXA1 (forkhead box A1): ameliorates, IMP PMID:31221478
- GC (GC vitamin D binding protein): treatment, ISO PMID:23780979
- GPX3 (glutathione peroxidase 3): ISO PMID:33693448
- JAK2 (Janus kinase 2): treatment, IEP PMID:26397387
- KDR (kinase insert domain receptor): treatment, ISO PMID:16763608; ISO PMID:20118536
- KRAS (KRas proto-oncogene, GTPase): IAGP from ClinVar PMID:16474404
- MAP2K7 (mitogen-activated protein kinase kinase 7): exacerbates, IAGP PMID:27028764
- MDC1 (mediator of DNA damage checkpoint 1): IEP PMID:17546051
- MET (MET proto-oncogene, receptor tyrosine kinase): IAGP from ClinVar PMID:26637977
- MIR21 (microRNA 21): ISO PMID:20956945
- MIR222 (microRNA 222): treatment, ISO PMID:27566197
- MLH1 (mutL homolog 1): ISO PMID:21530494
- MUC4 (mucin 4, cell surface associated): IEP PMID:11596032
- PFAS (phosphoribosylformylglycinamidine synthase): ISO PMID:6722784
- PIK3CA (phosphatidylinositol-4,5-bisphosphate 3-kinase catalytic subunit alpha): IAGP from ClinVar PMID:17376864; IAGP from ClinVar PMID:25741868
- SOX9 (SRY-box transcription factor 9): exacerbates, IGI PMID:31221478
- STRAP (serine/threonine kinase receptor associated protein): IDA PMID:16778189
- XPO1 (exportin 1): ameliorates, ISO PMID:25629636

Disease: lung carcinoma
A lung cancer that has material basis in abnormally proliferating cells derives from epithelial cells and is located in the lungs and has symptom cough and has symptom chest discomfort or pain and has symptom weight loss and has symptom hemoptysis.
Identifier: DOID:3905
Synonyms: carcinoma of lung
Parent terms: is a lung cancer; is a carcinoma
Child terms with annotated genes: lung sarcomatoid carcinoma (5); lung pleomorphic carcinoma (2); lung non-small cell carcinoma (2321); lung small cell carcinoma (87); asbestos-related lung carcinoma (3)
